# increased growth rate

Organism: Mus musculus
Source: Mouse Genome Informatics, Mammalian Phenotype annotations of single-gene genotypes

reduced length of time to reach a developmental stage or stages

Genes whose perturbation gives this phenotype (15):
- Tg (thyroglobulin): Tg<cog>/Tg<cog>
- Anxa7 (annexin A7): Anxa7<tm1Pll>/Anxa7<+> PMID:14608035
- Col1a1 (collagen, type I, alpha 1): Col1a1<tm1(tetO-Lin28a)Gqda>/Col1a1<+> PMID:20512147
- Nos2 (nitric oxide synthase 2, inducible): Nos2<tm1Lau>/Nos2<tm1Lau> PMID:11590438; Nos2<tm1Mrl>/Nos2<tm1Mrl> PMID:11590438
- Il1r1 (interleukin 1 receptor, type I): Il1r1<tm1Imx>/Il1r1<tm1Imx> PMID:16644674
- Nlgn3 (neuroligin 3): Nlgn3<tm1.1Htz>/Y PMID:19360662
- Esr1 (estrogen receptor 1 (alpha)): Esr1<tm4.2Ksk>/Esr1<tm4.2Ksk> PMID:20667977
- Eif2ak4 (eukaryotic translation initiation factor 2 alpha kinase 4): Eif2ak4<tm1Drc>/Eif2ak4<tm1Drc> PMID:15213227
- Lep (leptin): Lep<ob>/Lep<ob> PMID:4588246; Lep<ob>/Lep<ob> PMID:14824537
- Itpr3 (inositol 1,4,5-triphosphate receptor 3): Itpr3<tf>/Itpr3<tf> PMID:18728777
- Socs2 (suppressor of cytokine signaling 2): Socs2<tm1Wehi>/Socs2<tm1Wehi> PMID:10890450
- Acss1 (acyl-CoA synthetase short-chain family member 1): Acss1<tm1Jsak>/Acss1<tm1Jsak> PMID:19187775
- Ezh2 (enhancer of zeste 2 polycomb repressive complex 2 subunit): Ezh2<em1Jbn>/Ezh2<+> PMID:29244146
- Arhgef28 (Rho guanine nucleotide exchange factor 28): Arhgef28<tm1.1Ddsr>/Arhgef28<tm1.1Ddsr> PMID:22649559
- Mir505 (microRNA 505): Mir505<em1Xhj>/Mir505<em1Xhj> PMID:30557853

Identifier: MP:0002865
Parent terms: is a abnormal postnatal growth
